# glycogen storage disease X

Organism: Mus musculus
Source: Alliance of Genome Resources disease annotations
Evidence codes: IEA electronic annotation

A glycogen storage disease that has material basis in homozygous or compound heterozygous mutation in the PGAM2 gene, which encodes muscle phosphoglycerate mutase, on chromosome 7p13.

Associated genes (1):
- Pgam2 (phosphoglycerate mutase 2): implicated via orthology, IEA based on PGAM2 (Hsa)

Identifier: DOID:0061285
Synonyms: Deficiency Mutase Phosphoglycerate; Dimauro Disease; GLYCOGEN STORAGE DISEASE TYPE X; Gsd10; Gsd X; Human muscle phosphoglycerate mutase deficiency
Parent terms: is a autosomal recessive disease; is a muscular disease; is a glycogen storage disease; is a kidney disease
